OMIM Gene-Disease Associations
Organism: Homo sapiens
Source: Harmonizome
Disease- or phenotype-causing gene mutations for heritable human diseases or phenotypes curated from biomedical publications

glaucoma 1d, primary open angle: GLC1D
endometrial cancer, familial: MSH6
dystonia 24: ANO3
[blood group, kell]: KEL
{celiac disease, susceptibility to, 2}: CELIAC2
leukemia, acute myeloid, with eosinophilia: ABL2
thrombophilia, familial, due to decreased release of plat: PLAT
cavernous malformations of cns and retina: KRIT1
epileptic encephalopathy, early infantile, 3: SLC25A22
hypermethioninemia due to adenosine kinase deficiency: ADK
nemaline myopathy 8, autosomal recessive: KLHL40
antley-bixler syndrome without genital anomalies or disordered steroidogenesis: FGFR2
psoriasis 2: CARD14
{hypersensitivity syndrome, carbamazepine-induced, susceptibility to}: HLA-A
charcot-marie-tooth disease, dominant intermediate d: MPZ
premature ovarian failure 2b: POF1B
long qt syndrome 13: KCNJ5
{colorectal cancer, susceptibility to, 11}: CRCS11
vitamin d-dependent rickets, type i: CYP27B1
  Hypocalcemic vitamin D-dependent rickets (VDDR-I) is an early-onset hereditary vitamin D metabolism disorder characterized by severe hypocalcemia leading to osteomalacia and rachitic bone deformations, and moderate hypophosphatemia. (Orphanet Rare Disease Ontology, Orphanet_289157)
mental retardation-hypotonic facies syndrome, x-linked: ATRX
charcot-marie-tooth disease, axonal, type 2n: AARS1
syndactyly, type v: HOXD13
mental retardation, autosomal dominant 18: GATAD2B
immunodeficiency due to purine nucleoside phosphorylase deficiency: PNP
hypercalciuria, absorptive: HCA1
congenital short bowel syndrome: CLMP, FLNA
  Congenital short bowel syndrome is a rare intestinal disorder of neonates of unknown etiology. Patients are born with a short small bowel (less than 75 cm in length) that compromises proper intestinal absorption and leads chronic diarrhea, vomiting and failure to thrive. (Orphanet Rare Disease Ontology, Orphanet_2301)
cutis laxa, autosomal recessive, type iiia: ALDH18A1
ectodermal dysplasia 1, hypohidrotic, x-linked: EDA
?microphthalmia, syndromic 13: HMGB3
epileptic encephalopathy, early infantile, 25: SLC13A5
